# long-chain fatty-acyl-CoA biosynthetic process

Organism: Macaca mulatta
Source: Gene Ontology annotations
Aspect: biological process
Evidence codes: IBA biological aspect of ancestor; IEA electronic annotation

The chemical reactions and pathways resulting in the formation of a long-chain fatty-acyl-CoA any derivative of coenzyme A in which the sulfhydryl group is in a thioester linkage with a long-chain fatty-acyl group. A long-chain fatty acid has an aliphatic tail containing 13 to 22 carbons.

Genes annotated directly (3):
- ACSL1 (acyl-CoA synthetase long chain family member 1): involved in, IBA
- ACSL5 (acyl-CoA synthetase long chain family member 5): involved in, IBA
- ACSL6 (acyl-CoA synthetase long chain family member 6): involved in, IBA

Genes annotated directly: involved in, IEA (9):
- ACSL3 (acyl-CoA synthetase long chain family member 3)
- ACSL4 (acyl-CoA synthetase long chain family member 4)
- ELOVL1 (ELOVL fatty acid elongase 1)
- ELOVL3 (ELOVL fatty acid elongase 3)
- ELOVL4 (ELOVL fatty acid elongase 4)
- ELOVL5 (ELOVL fatty acid elongase 5)
- ELOVL6 (ELOVL fatty acid elongase 6)
- ELOVL7 (ELOVL fatty acid elongase 7)
- MED8 (mediator complex subunit 8)

Identifier: GO:0035338
Synonyms: long-chain fatty acyl CoA biosynthetic process; long-chain fatty-acyl-CoA anabolism; long-chain fatty-acyl-CoA biosynthesis; long-chain fatty-acyl-CoA formation; long-chain fatty-acyl-CoA synthesis
Parent terms: is a long-chain fatty-acyl-CoA metabolic process; is a fatty-acyl-CoA biosynthetic process
